Organism: Homo sapiens
Source: Probes & Drugs

Targets (4):
- ALDH1A1 (aldehyde dehydrogenase 1 family member A1): biochemical pActivity 4.4
- FFP: biochemical pActivity 4.1
- MAPT (microtubule associated protein tau): biochemical pActivity 4.85
- POLB (DNA polymerase beta): biochemical pActivity 4.2

Compound: PD227890
